Set: Diabetes Mellitus (part 2 of 2)
Species: Homo sapiens
Database: Harmonizome dataset DisGeNET Gene-Disease Associations
Description: A metabolic disorder characterized by abnormally high blood sugar levels due to diminished production of insulin or insulin resistance/desensitization.. A heterogeneous group of disorders characterized by HYPERGLYCEMIA and GLUCOSE INTOLERANCE. (Experimental Factor Ontology, EFO_0000400)
Link: https://www.disgenet.org/browser/0/1/0/C0494290
Set type: disease
Association: gene-disease associations curated from genetic association studies
Measurement: genetic association by data aggregation from genome-wide association and other genetic association studies

Genes, continued:
CELSR1, PRC1, MOGAT2, IFNGR2, GPRC6A, SEMA6A, ADCY7, SORBS1, ENO1, IL22, SELENOS, ST13, PDLIM3, CYP2A6, DNAH8, LRBA, CTNNB1, RND3, EZH2, CD86, MT1F, DSEL, REV3L, HDAC9, PTGFR,
OAS1, COL3A1, PPM1K, FAF1, CIT, METRN, PTPN23, NOG, CCND2, MAX, CTLA4, NOVA1, PIK3C3, BSG, GCA, PRMT1, LARS2, NEFM, CADM2, SERPINF1, EPHX2, GADD45GIP1, SPATA7, TFEB, TEK,
CDKAL1, ERAP2, ADAMTS3, KIR2DS1, CRMP1, CD33, RAD1, BIN1, GPBAR1, POMC, ADAMTS5, TIMP3, GAS6, FGL1, TNFRSF11A, BSCL2, TM7SF2, BAD, NAGLU, ANPEP, ABHD6, MYCBP, CYP1A2, RASSF7, SCLY,
MGAT4A, MT-ND1, FHL5, NFKBIA, DPYD, HK2, CORT, CD81, SRI, GCG, HDLBP, ENTPD1, TXNRD3, KCTD15, MTTP, IL13, LIPC, AHI1, CDH2, ADSL, CCL3, GIP, FAM78B, TADA2A, ERRFI1,
CUL4A, BRD9, HORMAD1, ID2, HPX, SMAD1, MMP9, ALMS1, INTS8, USP48, MTNR1B, PFKM, LNPEP, ZFPM2, TOP1, APOC3, PEMT, SFXN1, HARS1, IFNB1, GJD2, ZNF236, MPHOSPH9, NPPA, NR3C1,
CSN2, NUP62, DEPDC5, CFD, CHI3L1, PRKAB2, PLAT, TUBE1, ERBB4, CPB2, LAG3, REG1A, TUB, HECTD4, SERPINA3, KDM1A, VSNL1, BAZ1B, STXBP5L, PPIA, LPL, TNFRSF8, NCF1, CEL, KCNN3,
ARG2, APPL1, POU2F1, KIR3DL3, NR5A1, TREM1, B2M, KCNIP1, EFNB2, PLA2G6, ZC3HC1, NUS1, SLC60A2, PRKAG2, BHMT, PLA2G10, PROX1, ETFA, CENPA, TSHZ1, OGN, R3HDML, MCF2L2, ITGA3, GFPT2,
CX3CL1, ATP10A, CHN2, GLIS3, BRINP1, PNMT, PEG3, CAMTA1, PKNOX1, SPPL3, MCL1, MPHOSPH10, IMPDH1, PLCD1, KAT2B, IL17C, GUCA1B, DIAPH2, SFTA2, MMP12, DOCK8, WFS1, PSMD6, AKR1C2, PROK2,
LBP, RPSA, BAG6, ZACN, COX5B, PAX4, DHODH, GJA8, VIM, FGF1, CEACAM7, AQP2, TXNRD2, H2BC15, USP14, TIMP2, TMBIM4, AGPAT1, LITAF, NR3C2, CCND3, GATD3, IL26, ASCL2, SRR,
COX4I1, NPW, HLA-DPB1, CELA3A, ESRRB, RNF39, SLC12A3, PDHX, FADS1, FASN, WAC, PHF6, MC5R, SART3, ITM2B, LST1, TIPE2, LSR, TTLL8, FITM2, STRA6, SBDS, SLC50A1, CTSC, RBM17,
ITGAX, TRIM13, CHIT1, CYP11B2, WNK4, ICAM1, CD59, CCL7, PDCD1LG2, POSTN, IL23A, CIDEC, SLC6A2, TLR6, OSM, TOP2A, AQP4, NGFR, TRAF3, TJP1, PAM, PRKCSH, ATP5PD, SLC11A1, MRAS,
RAG2, TLR7, FCN3, IL25, PRCD, SLC27A1, ARPIN-AP3S2, IPPK, PRKCD, ABCG2, TRIM72, AMY1B, TADA1, GPR21, AMY1A, QDPR, SRP54, KRT19, ZZEF1, AXIN2, P2RX6, LAMA1, GIMAP5, SERPINA5, XRCC4,
COL1A1, MAP4K4, MLX, GHSR, PTGER3, NCDN, MTPN, BRS3, RXRA, SPON1, APLN, HTR2B, RAB11A, ALDOB, KRT20, CD52, NEGR1, MUC5B, TSHZ3, BACH2, MMP13, SSTR3, CYP1B1, TPI1, FAM3A,
PTPN4, NT5C3A, BIRC2, PLAGL1, SEMA4A, HNF1B, ECE2, ENTPD3, JAZF1, SELENBP1, KCNN2, BNC2, ORM1, OPN1MW2, TNFSF13B, ANK1, KLK3, ZNF775, MANF, TMPRSS15, DIO2, POLE, PRRC2A, ARSA, RAMP2,
TTC28, NUDT6, TMPRSS11D, SLC27A4, SLC22A5, UBC, MMP3, CNDP2, DUOX1, P2RX3, INHBE, LMNA, PPIL2, SLC16A11, MFGE8, PSMB6, SIK1, BCL2L11, EXT1, TFAP2A, SLC2A1, TAF5L, PFKFB2, SLC9A1, LY96,
VPS35, PDE6A, CLCN2, C17orf58, RBPJL, CDKN1B, AMY2A, GPR61, FADD, G6PD, LGR6, ROM1, LY75-CD302, LECT2, SMOC1, UCN2, ATP8A1, CYRIB, CBL, CRISPLD2, SLC2A12, ELN, SGCD, ANGPTL3, S100B,
IGF2, TERF2IP, PDIA2, SLC27A6, TKFC, ERP44, GPR158, CD36, ABCB10, GDF2, CCR3, NCOA5, GAD2, OPN1MW, ZSWIM3, SDC2, CGB3, PI16, SLC17A9, MADD, IFNG, GALNT2, SLC22A4, VCAM1, PSMD9,
RHOT1, CYB5A, PDAP1, CD48, RAB5B, FGF23, VPS26A, P2RX2, P2RX5, CCL4, MMP8, SLC2A5, IPO11, GPR119, GHR, PRKG1, SELPLG, MLYCD, IL37, PPP1R3A, KRT7, MED25, PSG1, ADIPOR1, RPS10-NUDT3,
MARK4, ALOX5, FBN2, ADK, RPS6KB1, YTHDC2, VPREB1, FBXW7, USH2A, CDK4, SMUG1, SFN, TAP1, G0S2, ERO1A, CXCR6, LGR5, PRRT1, MUC19, MTMR3, CASZ1, MICB, WARS1, LOXL2, SELL,
S1PR2, KCNJ3, RAC2, LEAP2, COMT, HS6ST3, CD69, TBC1D1, IL12RB2, HSPA5, HGF, PSG8, GOLGA6A, MT-CYB, NPC1, LCN2, KMT2A, RAB3GAP1, MTRR, TRPM2, BTLA, IGFBP5, SOX5, GRAP2, PRKCB,
GZMB, OPN1SW, C6orf47, APCS, LHCGR, ENPP2, PRKAR1A, NCOR2, TIRAP, VTCN1, ADAM19, PRKD1, REL, CPT2, RAC1, IL6ST, BCKDHA, ZNF34, SCGB1A1, TIMM8A, LRP1, FAM3C, ITCH, YWHAH, YES1,
CCR8, CHEK2, PIEZO2, CYP3A4, SKAP2, PRKN, DGCR2, RPS6KA3, ALDH3B1, NCAM1, PPT2, APOA1, RELB, LOC102723407, NOX4, SRBD1, SND1, MPP1, GH1, SLC7A14, REEP6, TRG, NELFCD, CFP, MAGEC3,
PIM3, HORMAD2, TRPM5, SSTR4, PRKCZ, MALT1, NFYA, HMOX1, MASP1, HCAR2, LRMDA, TACR3, TNFRSF14, CMIP, CALR, NIPA2, GPRC5B, PVALB, CPED1, QRSL1, IARS1, BCL2A1, FEM1B, SLC39A1, PIK3C2G,
TERT, SRD5A2, PTH1R, OCA2, GH2, GABRG2, DSPP, CEP68, FOS, CALCOCO2, MAGEE1, ELP6, DICER1, NR1I2, TSPAN3, PRKD2, SGSM3, NUPR1, PAEP, IRF1, ABHD16A, DRD3, TNFSF14, SLC16A1, ELK3,
ANKK1, ARSL, ACKR3, WRN, VEGFC, PNPLA3, ARHGEF11, TEP1, HSD17B3, AKT3, DAXX, LY75, C1QL3, SLC35G1, KLF14, ATF3, IL17B, CSHL1, ACE, USP36, TGFBR2, UTRN, MYDGF, JAK2, TCF4,
SLC6A4, SLC52A2, MAP3K5, BCAR1, FN1, GORAB, ABCC2, MAPK8, NPC1L1, FFAR2, MLXIPL, TBK1, FBXL7, ANXA13, VCAN, MCIDAS, EIF2AK3, GRIN2B, GIMAP4, SPHKAP, HIVEP2, CYP2C19, FN3K, LRP6, AFM,
PRDM10, RARRES2, DBI, HSPD1, SNRNP70, SLC7A9, UBASH3A, PELI1, ANXA11, P2RY12, UMOD, RFX6, RALY, CSK, DEAF1, NCF2, PECAM1, ERN1, IFI30, AIM2, IFT88, ADAMTS13, NDUFA12, LIMK1, IGF2BP1,
CASP8, KHSRP, NKX6-1, CMKLR2, UCK2, SKA1, SH2B3, STAP2, KLRC3, CD276, IL18BP, SLBP, NEK2, ACAA1, S1PR1, MARCHF1, COL4A5, LOC102724971, TLE1, ESM1, FADS3, WDR11, ACE2, GALNT3, LRP5,
MRC1, NFKB2, RGN, NOTCH2, TRAM1, DNASE1, LY6G5B, METTL3, MCAT, GNPNAT1, HNF1A, NPTXR, CALM1, ITGB1BP1, INS, SLPI, HAVCR2, SIGLEC5, SIRT5, LMO7, APOC2, TARP, RNF180, PMEL, UGT1A9,
NME1, CLRN1, IL1A, NFKBIL1, CCR6, SDS, CCL3L1, IKZF3, MMP1, SLC41A1, DNMT1, CFAP97, TNFSF15, SARDH, TGFBRAP1, DUSP1, ZMIZ1, SLC2A8, XYLT2, TERF1, IFNA2, HDAC2, PLIN5, PIAS1, GFAP,
SFRP4, PGP, CNTF, PRKAA1, RPN2, ENSA, CHGA, PAPPA, PTF1A, UPRT, FRMD3, SLC46A1, PLAU, ADRA2A, AVPR2, RABEPK, SLC6A8, STMN1, PDLIM7, STOX1, PMM2, IL15RA, RPL17, MET, SPINK4,
TNFSF12, S100A9, ATP6AP2, LAIR1, CLN8, NEIL1, ADCY10, IAPP, CGA, PYCARD, SPG7, G6PC1, ITGA1, TCP1, SELE, AQP11, TPPP2, CST7, RGR, CACNA1E, SLC28A3, PMPCA, CYP2J2, SORL1, FABP6,
PSMD12, ST6GALNAC3, HBA1, MT-CO1, PHOSPHO1, XYLT1, GLO1, GPR183, MIXL1, NTN1, HYOU1, FCER2, MT2A, PDGFB, NHS, STEAP4, ESD, DLEU7, ACOT7, NLGN3, DBNL, NEFL, RNF10, NISCH, CTCF,
CD226, E2F1, ADD1, STUB1, RRAS, TP53, CRABP2, ST8SIA4, PRPF6, STAT5A, ZBED3, ADIPOQ, THY1, GSK3B, TAS1R2, OLIG2, CA4, OGT, CA2, COLEC12, STS, DDX39A, CCDC92, SFTPD, PTPRT,
NAT10, WNT5B, ARHGAP25, STK17B, SPIC, NR4A1, MMP7, UGT1A7, KSR2, GLA, AP3S2, CTNNA3, C4A, CD27, PPP1R3C, PGC, FGF2, ATP6V1H, CUBN, SLC26A3, DLD, SIRT6, GIPR, ATP12A, PTPRS,
BACE2, DCD, HLA-DMA, DRD1, DPT, HSP90B1, POU3F1, DUSP26, USP16, SLC25A20, ASPN, PDILT, JADE2, PCARE, CES1, CASP6, SUMO2, BDNF, BTN2A1, ERG, GYS1, SLC14A2, P2RY1, CGB8, IRAK4,
PBX4, GPX1, CDKN1A, GJB6, FETUB, GCH1, SPESP1, IP6K1, CYP24A1, COL9A1, DNM1L, GDF3, TPO, SLC30A1, CARD8, OTC, MINDY1, LGALS3BP, GNAT1, IFT140, KCNJ10, NDUFS3, S100A4, DUSP12, ALPP,
PTPRN, CYP7A1, NFKB1, MMAB, GFER, CRP, BLTP1, CNGA1, SERPINA1, ARHGAP15, PDK4, KIR2DS4, FTO, MAS1, CCNA2, LPP, FAS, CDKN3, GSN, SLC39A10, PML, SPTLC1, KCNA5, ESR1, FRY,
FSTL3, MUL1, PTBP1, BAK1, HRC, ATG16L1, MDM2, FAM3D, WARS2, MOB2, SDHAF2, PTGS2, SLC2A6, FBXO28, TCF7L2, CSAD, CCL11, ARIH1, NRP1, HADHA, IL2RA, P2RX7, AIMP2, DMBT1, SOX2,
ST3GAL4, HHEX, EPHB4, MAGI2, GLP1R, SCD, NCOR1, KCNJ4, PNPLA6, LRFN2, KIR2DS2, AKAP6, KMT2D, CDCA5, VAMP4, TAAR1, IL33R, MFAP1, CASP3, BMAL2, POU2F3, GPANK1, YKT6, APOB, PANX1,
PTPRN2, UBL5, ENG, PPP2CA, MRPS35, MXD1, HCCS, SH2B1, PIP4K2C, AVP, BBS2, LMOD1, GMCL2, KLHDC7A, CCNB1, PTPRC, SREBF2, PDCD4, CXCR5, MED23, LMO3, GGTLC1, BTNL2, AKR1A1, TAF1C,
TRPM7, ABCC11, SRGN, GDAP1L1, EPAS1, LPAR1, ANKRD23, TTLL6, FOXD3, LRP12, GLS, IL1RN, PLCB3, SIX3, CD34, GATA6, MASP2, ANXA2, GSC, ZFP36, ALDH2, ESR2, SOST, AKT2, RBM14,
FMR1, PSEN1, DESI1, PNLIP, FFAR4, CRTC2, POMGNT1, SYT4, PON1, NRK, ALCAM, GPIHBP1, FOXO3, INS-IGF2, LOC102724197, CA10, CBLB, UBE2B, OGG1, PARP1, PINK1, ENOX1, CCL27, COL9A2, IL2,
IL9, FSCN3, ACAT1, NOS2, NPHS1, TMEM18, RAPSN, BBS1, TRIOBP, JPH3, TNC, COBLL1, SEPTIN5, ACTB, SCN1B, SLC40A1, RHOBTB1, AMY1C, PRSS1, NEUROD1, SLC17A5, OSBPL7, PLEKHA1, GJA5, SAG,
GJA1, IGFBP3, HLA-DQA2, SERPINB6, USP2, KIF1A, SLC67A2, KLRC4-KLRK1, ADAM28, ATN1, NOC2L, ZBTB7C, ISL1, UNC5D, SUOX, CYP27B1, EYS, ARL2BP, PHTF1, NRAS, CTRB1, MBOAT4, CTRC, H2AX, SLC14A1,
CILP, GAB3, FOXA3, NR1D1, IFNA13, RCBTB1, ABCC8, ADAMTS4, EFNB3, CYP11B1, FBL, HSPE1, IL4, SMAD5, MECP2, ZGLP1, ADRB3, NR1I3, ATP4B, KCND3, MUC1, HSP90AA1, TYROBP, RXRB, EGFR,
NNMT, IER3IP1, VPS33B, SLC22A12, RYR2, OR5V1, LILRB1, CCR1, ANGPTL2, MB, CASR, PSMB5, HMGCS2, CHRM3, ZC4H2, CHAT, MLC1, RAI1, ATM, NTS, HSPA1B, S100A12, ADORA3, UPP2, SESN3,
AKAP13, IL6, CRBN, CELF4, SEPTIN1, CAMK2N1, NDUFAF6, CISH, CAMK1D, HNRNPF, BMPR2, KPNA1, COL4A2, CYB5D2, PLG, SLCO6A1, ROMO1, MAPK1, CD19, GREM1, POR, NPPC, SIRT2, GDF11, RARB,
MBL2, AMH, DUSP9, BMI1, AFF3, AAAS, CDC42, IKBKB, SERPINB2, FFAR1, TFRC, C1QTNF6, MFAP4, METRNL, RFC1, ZHX3, USP37, GNPDA2, RNASEH1, ATG5, TRPC1, MMRN1, CEACAM21, MEF2C, SLC6A20,
COBL, ALDH1A2, EPHB2, TLR5, H3C12, IL21R, MFAP2, HSD11B2, CTSL, SHC1, CAPN1, DEFA3, DDX39B, WASF3, HMGCL, AR, FAAH, GPS2, LDHA, ACMSD, PCOLCE, MGAT5, VAV1, SERPINA12, TSPAN8,
STX1A, KCNN4, ARID5B, ASS1, IDH3A, MAFK, GAPDH, PSTPIP1, CNKSR2, DBP, CXCR4, MCTS1, ZAP70, TCF19, RUNX1, SETDB2, SUV39H2, CUX1, LRG1, SLC11A2, WNT5A, CD80, PKM, FCHSD2, ESRRA,
EHMT1, PALD1, SLC1A5, RBP3, HSPA1L, UCP2, CHD8, MICA, CYP4A11, EPC2, EXOC3L2, AQP3, ZFP69, GHRHR, SLCO2B1, LPAR2, PDK2, RGS2, MCC, SUMO1, PEA15, PTPN5, ABCC5, PSMD2, ANKRD55,
CISD3, TXNRD1, FSCN2, RPL29, MED19, GFPT1, MAP2K7, ITGAL, OASL, ADAM17, FKRP, PODXL, PTPRF, TFAP2B, CITED2, SPRR2A, CCHCR1, ALDH7A1, ISG15, APOE, SLC12A9, SORD, NPY1R, TET3, MAN2A1,
DYRK1A, RXRG, DCTN4, CRYAB, SCAPER, GCK, GPAM, FXYD5, CTF1, MT1G, SLC47A1, PCBP4, TYK2, GTF2I, MC4R, CIDEA, CTSB, EPO, PFKFB3, SLC9C1, IFNL3, SLC16A2, HSPA9, BNIP3, ALDH6A1,
ICOS, AGMO, SACM1L, FKBP4, CHMP4B, GPR151, GCLC, HLA-DRA, SAMD12, IFNAR1, GSR, S100A1, B4GALT1, CDK2, ELANE, NEUROD4, PEX10, CCL2, CP, OLR1, CA5A, GABRG3, IL21, KIF5B, NOTCH3,
LYPLAL1, NQO1, CKM, STAT1, HLA-DQB1, IFNW1, EEF2, CUL4B, F11R, HLA-DMB, ESRRG, DDAH1, PTPRB, TPX2, PSG7, NFATC1, UBE2G1, ABCG1, ALYREF, HGS, MNX1, MAFB, ARID4B, MBOAT7, MAP3K1,
CSF3, DMRTA1, NPEPPS, MAGI3, CHRNB4, UGT1A10, TOMM40, OGA, CXADR, KIR3DL1, MPI, PANX2, IL3, BRCA2, CD40LG, MAOA, DNAH2, TRPC6, CYP21A2, CD2AP, CACNB3, PRIM2, PPP1R3B, FUT2, HLA-DRB4,
MT-CO2, KCNMB1, DRD2, PTPN1, MEFV, ELMO1, LRPPRC, CDKN2B, DMD, PELO, IFNA1, CKB, CNDP1, FAM167A, PRKRA, SRD5A1, ZFAND6, ADH1C, TRAP, ACVR1C, IL32, SLC52A1, DUOX2, SREBF1, TPRG1L,
TPM1, CAV1, PALLD, PCK2, CCNT1, TNFRSF9, CASP9, ZDHHC17, NPPB, UGT1A3, CFAP418, DGAT1, AIFM1, MYO1B, RBM45, ITGB3, DDAH2, IL19, MAP6, CASP12, LPIN2, MYD88, STARD9, PINX1, KIDINS220,
ABCG5, CRX, ABCA1, ARAP1, CCNQ, MACF1, OMG, CHDH, MAPK8IP1, FLAD1, METAP2, PSMA6, KRT31, SOX4, PRL, EFL1, PRR5L, RNASET2, PURG, GRAMD2B, FLOT1, CXCL16, C2CD4B, SPON2, FNDC4,
ADSS1, MBP, COG2, EXT2, INSR, SCAF11, IL13RA1, CPT1B, GTF3A, RAD51, SLC2A3, ARID1B, CYP46A1, TUG1, SUGP1, ATP5PF, VPS51, SLC39A12, PADI1, ATXN1, BRD4, NR2E1, ADM, EYA2, PTPRU,
SPTBN4, PLAAT4, MT1E, SOCS5, BIRC3, CLIP1, MST1, VLDLR, CAMKK2, PTGES2, LAMP2, FAP, AKT1, SPX, EFHB, HNRNPK, UCP1, APBB1IP, TSPO, SLMAP, IGF2BP3, SLC30A5, DISC1, HERC2, BRAF,
GCGR, TNFSF11, FLT1, BRCA1, SST, RAB27A, POLG, MARK2, OR2AG1, SCP2, IL18RAP, PSMC6, HSPA4, IFNA17, EPHB1, BCL9, ETV3, IMPG2, ACOXL, MYO5A, ROBO3, NUTF2, ZNF469, LY6G6D, CDCA7,
MT1X, CXCL12, BCAT1, CERKL, HMBS, ITGA2, TCHHL1, LDLR, UTP25, IDE, WHR1, VPS13C, CDK6, CPAP, MOG, C1QTNF1, FGFR1, PTGDS, CCL22, ID1, EIF2AK4, SCTR, NECTIN2, IGF1R, HSD17B6,
INSRR, PTAFR, PSMB9, LOC102723971, TAC3, CORIN, HMGCS1, TGFB2, CD68, CDH13, CEACAM3, SLC18A2, PTX3, ERCC1, STPG4, DHCR7, ZFP36L1, PSMB8, SLC5A2, FUT6, AQP7, PFAS, NRXN1, TBP, ITLN1,
IMPACT, FZD4, POC5, RNF19A, MCM6, KCNJ6, CISD1, GDF5, SGSM2, MYH6, TRIM47, IL4R, FBN1, IL10, SOSTDC1, UNC5B, KCNB1, FBP1, EDN1, GRK2, PER3, ELOVL6, TXN2, CYP17A1, ARID3A,
ELF3, KCNJ15, TAFA5, AICDA, PTGFRN, GTF2IRD1, SDF2L1, RFC2, PTGDR2, TSHR, PRPF4, PIK3C2A, ITPR3, GPX3, POU5F1, NRG4, DNAJC3, PGF, NR0B2, SLC30A6, PDYN, TNFRSF11B, XCR1, SMAD3, SNCA,
PIK3R3, CCL21, FOXM1, NT5E, SARS2, SIRT3, TSPAN7, ADGRG1, CISD2, TTC4, LIN7C, CDK5, FOLR1, KIR2DL1, F2R, EPHX1, EDNRB, MERTK, SUV39H1, KIR3DL2, SELP, NTRK3, IMPA1, CDO1, AQP5,
TMPRSS6, SHBG, FCN2, NBAS, RNASEK, INSM2, DOCK11, TGFBI, LIPG, NRXN3, EIF4E, LTBP1, PF4V1, MIER1, CNBP, SEC14L3, LYZ, SI, BDH1, FSD1, KLRG1, SBNO2, HEPH, PTK2B, GABRA4,
ABCB1, NTRK1, ATP2A2, C5, PAX6, LCT, RAP1B, GJA4, IKZF1, ATIC, AZU1, CYP27A1, RAB14, KLHL3, SOCS1, COL2A1, FSCN1, LIN28A, ADORA1, CTSV, GOPC, SPRY2, HCN2, SLC6A6, IVNS1ABP,
TNFRSF1B, MAP2K3, AMACR, ZNF408, NPR3
